Disease: autosomal recessive limb-girdle muscular dystrophy type 2Q
Species: Xenopus laevis
Database: Alliance of Genome Resources disease annotations
Description: An autosomal recessive limb-girdle muscular dystrophy that has material basis in homozygous mutation in the PLEC1 gene.
Identifier: DOID:0110285
Synonyms: autosomal recessive limb-girdle muscular dystrophy 17; autosomal recessive limb-girdle muscular dystrophy due to plectin deficiency; LGMD2Q; LGMDR17; limb-girdle muscular dystrophy, type 2Q
Parent terms: is a autosomal recessive limb-girdle muscular dystrophy
Evidence codes: IEA electronic annotation

Associated genes (2):
- plec.L (plectin L homeolog): implicated via orthology, IEA based on PLEC (Hsa)
- plec.S (plectin S homeolog): implicated via orthology, IEA based on PLEC (Hsa)
